Organism: Homo sapiens
Source: GeneSigDB
Tissue: Breast
Study organism: Human
Platform: Custom cDNA Array
Source paper: PMID 16536878, SuppTable41

Genes (21):
TCEAL1, CRYAB, CX3CL1, GABRP, FBP1, CDH3, IGFBP2, FOXA1, GATA3, TRIM29, ID4, ACADSB, CHI3L2, SLPI, SAA1, TFF3, MFGE8, KRT5, ESR1, CDK2AP1, NAT1

Signature: Breast_Muggerud06_27genes_LuminalvNonLuminal
Supplementary table 4 PAM-analysis output. PAM output of the most differentially expressed genes between the two groups: luminal and non-luminal
